Disease: Childhood-Onset Chorea with Psychomotor Retardation
Species: Homo sapiens
Database: Rat Genome Database disease ontology annotations
Identifier: DOID:9003973
Synonyms: COCPMR; GPR88-RELATED CONDITION
Parent terms: is a choreatic disease; is a Psychomotor Disorders
Evidence codes: IAGP association of genotype and phenotype

Genes annotated directly (1):
- GPR88 (G protein-coupled receptor 88): IAGP from ClinVar; IAGP from OMIM; IAGP from ClinVar PMID:28492532
